Organism: Candida dubliniensis CD36
Source: Gene Ontology annotations
Aspect: molecular function
Evidence codes: IEA electronic annotation

Genes annotated directly (2):
- ZWF1 (glucose-6-phosphate dehydrogenase): enables, IEA
- CD36_32890 (uncharacterized protein): enables, IEA

Further genes annotated to more specific terms (31):
- ALO1 (D-arabinono-1,4-lactone oxidase)
- CD36_05660 (uncharacterized protein)
- CD36_16490 (uncharacterized protein)
- CD36_21010 (uncharacterized protein)
- CD36_23020 (uncharacterized protein)
- CD36_34520 (pyridoxine 4-dehydrogenase)
- CD36_53500 (uncharacterized protein)
- CD36_54740 (2-dehydropantoate 2-reductase)
- CD36_62710 (NADP-dependent alcohol dehydrogenase)
- CPR-C2 (aldo-keto reductase superfamily protein)
- ERG26 (sterol-4-alpha-carboxylate 3-dehydrogenase (decarboxylating))
- FDH1 (formate dehydrogenase (NAD+))
- GOR1 (glyoxylate reductase)
- GPD1 (glycerol-3-phosphate dehydrogenase (NAD(+)))
- GPD2 (Gpd2p)
- HIS4 (trifunctional histidinol dehydrogenase/phosphoribosyl-AMP cyclohydrolase/phosphoribosyl-ATP diphosphatase)
- HMG1 (hydroxymethylglutaryl-CoA reductase (NADPH))
- IDH1 (isocitrate dehydrogenase (NAD(+)))
- IDH2 (isocitrate dehydrogenase (NAD(+)))
- IDP1 (isocitrate dehydrogenase (NADP(+)))
- IDP2 (isocitrate dehydrogenase (NADP(+)))
- IFM3 (Ifm3p)
- IMH3 (IMP dehydrogenase)
- LEU2 (3-isopropylmalate dehydrogenase)
- LYS12 (homoisocitrate dehydrogenase)
- MAE1 (malate dehydrogenase (oxaloacetate-decarboxylating))
- MDH1 (malate dehydrogenase)
- MDH1-1 (malate dehydrogenase)
- MDH1-3 (malate dehydrogenase)
- SER33 (phosphoglycerate dehydrogenase)
- XYL2 (L-iditol 2-dehydrogenase)

GO term: oxidoreductase activity, acting on CH-OH group of donors
Catalysis of an oxidation-reduction (redox) reaction in which a CH-OH group act as a hydrogen or electron donor and reduces a hydrogen or electron acceptor.
Identifier: GO:0016614
Parent terms: is a oxidoreductase activity
Child terms with annotated genes: malate dehydrogenase activity (4); oxidoreductase activity, acting on the CH-OH group of donors, NAD or NADP as acceptor (30); oxidoreductase activity, acting on the CH-OH group of donors, oxygen as acceptor (2); hexitol dehydrogenase activity (1)
